Organism: Homo sapiens
Source: Harmonizome dataset NURSA Protein Complexes
Set type: protein complex
Association: protein-protein complex associations by identification of protein in complex recovered using IP-MS
Measurement: protein complex by immuno-precipitation followed by mass spectrometry

Genes (342):
ACTG1, ACTG2, ACTL6A, ADNP, AIP, ALYREF, ANLN, API5, ARHGEF2, ARL1, ATF7, ATG3, ATXN10, BHLHE40, BLM, BYSL, C19orf47, C4B, CCAR1, CCAR2, CCDC102A, CCT2, CCT3, CCT4, CCT6A,
CCT7, CCT8, CDC42EP4, CDC5L, CDK12, CDK9, CEP170, CEP85, CHERP, CKAP5, CLASP1, CLASP2, CNN2, CNOT1, COASY, COIL, CPSF1, CPSF6, CPSF7, CSE1L, CTNND1, DCD, DDB1, DDIT4, DDX17,
DDX19A, DDX23, DDX39A, DDX3Y, DDX42, DDX46, DDX5, DDX52, DDX56, DIAPH3, DKC1, DLAT, DNAAF5, DNM2, DOT1L, DSG1, DSP, DYNLL2, ECT2, EEF1A2, EFTUD2, EHBP1L1, EHMT2, EIF2S1, EIF3C,
EIF3F, EIF4A1, EIF4A2, EIF4A3, EIF4G1, ELAVL1, ELF1, ELF4, ELOA, ELOC, ERCC2, ETNK2, EWSR1, FEN1, FHL3, FIP1L1, FLYWCH2, FNBP4, FUBP3, FUS, GAPDH, GATAD2A, GATAD2B, GIGYF2, GTF2H2,
GTF2H2C_2, GTF2I, GTF3C1, GTF3C2, GTF3C3, GTF3C5, H2AC7, H2BC10, H4C1, HCFC1, HDAC1, HDLBP, HEATR1, HEATR5A, HELLS, HK2, HLTF, HNRNPA1, HNRNPA2B1, HNRNPF, HNRNPH1, HNRNPK, HNRNPL, HNRNPLL, HNRNPM,
HNRNPR, HNRNPU, HSP90AA1, HSP90AB1, HSPA1B, HSPA1L, HSPA2, HSPA5, HSPA6, HSPA8, HSPB1, HSPD1, INO80, IQGAP1, KCNK5, KHDRBS1, KIF22, KIF23, KIFC1, KPNA2, KPNB1, LAS1L, LDHA, LIG3, LIN54,
LMNA, LMO7, LRRC10, LRRN1, MAD1L1, MAGED2, MAP2K7, MATR3, MBNL1, MED23, MLLT10, MLLT3, MLLT6, MOB1A, MSH6, MTA2, MTA3, MYBBP1A, NACA, NACC1, NCAPD3, NCAPG, NCOA6, NDRG1, NELFB,
NELFCD, NFATC2IP, NFRKB, NHP2, NOLC1, NONO, NOP10, NOP56, NOP9, NPM1, NUDC, NUMA1, NUP133, NUP153, NUP155, NUP160, NUP205, PARP1, PBRM1, PCBP1, PCBP2, PCBP3, PDCD10, PDCD6IP, PDS5A,
PHF8, PIAS1, PKP3, PLIN3, PNO1, POLDIP3, POLR1A, POLR1C, POLR1E, POLR1G, PPP1CB, PPP6R3, PRDX1, PRDX2, PRDX6, PRPF40A, PRPF6, PRPF8, PSMC2, PSMC5, PTBP1, PUF60, PUM1, PWP2, RACGAP1,
RAD50, RANGAP1, RAVER1, RBM10, RBM14, RBM15, RBM25, RBM39, RBMX, RCOR1, RFC1, RFC2, RFC3, RFC4, RFX3, RFX5, RIF1, RPA1, RPA2, RPRD2, RRP12, RSRC2, RUVBL1, RUVBL2, RXRA,
SASS6, SCAF4, SCAF8, SCML2, SEPTIN2, SEPTIN6, SEPTIN9, SERPINB2, SF3B2, SF3B3, SFPQ, SKIC2, SLTM, SMARCA2, SMARCA4, SMARCA5, SMARCAD1, SMARCC2, SMARCD1, SMC1A, SMC2, SMC3, SNRNP200, SNRPF, SNRPN,
SP1, SPAG5, SQSTM1, SRRM2, STAG2, SYDE1, SYMPK, SYNCRIP, SYNE2, TAF10, TAF4B, TARDBP, TBC1D15, TBL1XR1, TBL3, TCOF1, TCP1, TET1, TFIP11, TFPT, TGIF2, TMPO, TOP1, TOP2A, TOP2B,
TPX2, TRAFD1, TRIM28, TRIM29, TRIP13, TRUB1, TTK, TTN, TUBA1C, TUBA3E, TUBB, TUBB2A, TUBB4B, TUBB6, TUBB7P, U2AF1, U2SURP, UBA52, UBAP2L, UBE2K, UBE2S, UBTF, UQCRH, URB1, USP39,
WAPL, WDR36, WDR82, WIZ, WRNIP1, WTAP, XPO1, XRCC6, YEATS2, YWHAB, YWHAG, YWHAZ, ZBTB21, ZC3H11A, ZC3HC1, ZNF148, ZNRD2

Set: BL2498 (DOT1L)
